# positive regulation of cellular response to heat

Organism: Aspergillus nidulans FGSC A4
Source: Gene Ontology annotations
Aspect: biological process
Evidence codes: IEA electronic annotation

Any process that activates or increases the frequency, rate or extent of cellular response to heat.

Genes annotated directly (1):
- ANIA_00167 (translation initiation factor eIF2B subunit alpha): involved in, IEA

Identifier: GO:1900036
Synonyms: activation of cellular response to heat stress; positive regulation of cellular response to heat stress; up regulation of cellular response to heat stress; up-regulation of cellular response to heat stress; upregulation of cellular response to heat stress
Parent terms: is a positive regulation of cellular process; is a positive regulation of response to stimulus; is a regulation of cellular response to heat
Regulates: positively regulates cellular response to heat
